Organism: Danio rerio
Source: Gene Ontology annotations
Aspect: molecular function
Evidence codes: IBA biological aspect of ancestor; ISS sequence or structural similarity

Genes annotated directly (5):
- phlda3 (pleckstrin homology-like domain, family A, member 3): enables, ISS
- rag2 (recombination activating gene 2): enables, ISS
- sestd1 (SEC14 and spectrin domains 1): enables, IBA
- si:ch211-11n16.2 (si:ch211-11n16.2): enables, IBA
- zfyve1 (zinc finger, FYVE domain containing 1): enables, IBA

GO term: phosphatidylinositol-3,4-bisphosphate binding
Binding to phosphatidylinositol-3,4-bisphosphate, a derivative of phosphatidylinositol in which the inositol ring is phosphorylated at the 3' and 4' positions.
Identifier: GO:0043325
Parent terms: is a phosphatidylinositol bisphosphate binding
